# FLT1 (fms related receptor tyrosine kinase 1)

Organism: Homo sapiens
Source: KEA3, PhosD.All library
Content: substrates predicted by PhosD

Predicted substrates (12):
- ATR (ATR checkpoint kinase)
- FLT1 (fms related receptor tyrosine kinase 1)
- FYN (FYN proto-oncogene, Src family tyrosine kinase)
- HCK (HCK proto-oncogene, Src family tyrosine kinase)
- HSPG2 (heparan sulfate proteoglycan 2)
- KDR (kinase insert domain receptor)
- PTK2 (protein tyrosine kinase 2)
- PTK2B (protein tyrosine kinase 2 beta)
- PTPRB (protein tyrosine phosphatase receptor type B)
- PTPRJ (protein tyrosine phosphatase receptor type J)
- SRPK1 (SRSF protein kinase 1)
- YES1 (YES proto-oncogene 1, Src family tyrosine kinase)
